Organism: Homo sapiens
Source: GenCC gene-disease validity submissions

Genes (1):
- ARHGEF18 (Rho/Rac guanine nucleotide exchange factor 18): strong (autosomal recessive, Labcorp Genetics (formerly Invitae)) PMID:28132693; limited (autosomal recessive, G2P) PMID:28132693; strong (autosomal recessive, PanelApp Australia) PMID:28132693

Disease: retinitis pigmentosa 78
Identifier: MONDO:0044314
